GO term: tricarboxylic acid transmembrane transporter activity
Species: Danio rerio
Database: Gene Ontology annotations
Description: Enables the transfer of tricarboxylic acids from one side of a membrane to the other. Tricarboxylic acid are organic acids with three COOH groups.
Identifier: GO:0015142
Parent terms: is a carboxylic acid transmembrane transporter activity
Child terms with annotated genes: tricarboxylate secondary active transmembrane transporter activity (2); citrate transmembrane transporter activity (5)
Aspect: molecular function
Evidence codes: ISS sequence or structural similarity

Genes annotated directly (2):
- slc25a1a (solute carrier family 25 member 1a): enables, ISS
- slc25a1b (slc25a1 solute carrier family 25 member 1b): enables, ISS

Further genes annotated to more specific terms (3):
sfxn5b sfxn5a slc13a5a
